Gene set: PMC7520283 F2
Species: Homo sapiens
Database: Enrichr library PFOCR Pathways 2023
Study: PMC7520283
Set type: genes read from a pathway figure of a published paper
Resource: https://pfocr.wikipathways.org/

Genes (9):
- DNMT3A (DNA methyltransferase 3 alpha)
- EGR1 (early growth response 1)
- HDAC4 (histone deacetylase 4)
- ICAM1 (intercellular adhesion molecule 1)
- IRS1 (insulin receptor substrate 1)
- JAK2 (Janus kinase 2)
- STAT3 (signal transducer and activator of transcription 3)
- TRAF6 (TNF receptor associated factor 6)
- VCAM1 (vascular cell adhesion molecule 1)
